regulation of cell wall (1->3)-beta-D-glucan biosynthetic process
Candidozyma auris, Gene Ontology annotations

Any process that modulates the rate, frequency, or extent of the chemical reactions and pathways resulting in the formation of (1->3)-beta-D-glucans, compounds composed of glucose residues linked by (1->3)-beta-D-glucosidic bonds, found in the walls of cells.

Identifier: GO:0090334
Parent terms: is a regulation of cell wall macromolecule metabolic process; is a regulation of (1->3)-beta-D-glucan biosynthetic process; is a regulation of cell wall organization or biogenesis
Regulates: regulates cell wall (1->3)-beta-D-glucan biosynthetic process
Child terms with annotated genes: regulation of ascospore wall (1->3)-beta-D-glucan biosynthetic process (2)
Aspect: biological process
Evidence codes: IEA electronic annotation

Genes annotated directly (2):
- B9J08_000473: acts upstream of or within, IEA
- B9J08_000288: acts upstream of or within, IEA

Further genes annotated to more specific terms (2):
- RHO1 (Rho family GTPase RHO1)
- B9J08_000510
